Organism: Homo sapiens
Source: Rat Genome Database disease ontology annotations
Evidence codes: EXP inferred from experiment; IAGP association of genotype and phenotype; IDA direct assay; IEP expression pattern

Genes annotated directly (17):
- GPX3 (glutathione peroxidase 3): IAGP PMID:28738977
- HLA-DQA1 (major histocompatibility complex, class II, DQ alpha 1): treatment, IAGP PMID:11493203
- HLA-DRB1 (major histocompatibility complex, class II, DR beta 1): IAGP PMID:11099146 | susceptibility, IAGP PMID:16303674
- HSPA1A (heat shock protein family A (Hsp70) member 1A): IAGP PMID:22922572
- HSPA1B (heat shock protein family A (Hsp70) member 1B): IAGP PMID:22922572
- HSPA1L (heat shock protein family A (Hsp70) member 1 like): IAGP PMID:22922572
- IGF1 (insulin like growth factor 1): treatment, IDA PMID:21108784
- IL4R (interleukin 4 receptor): IAGP PMID:16280132
- IL6 (interleukin 6): IEP PMID:11189185 | susceptibility, IAGP PMID:22385075
- ITGA2 (integrin subunit alpha 2): susceptibility, IAGP PMID:16525573
- LTA (lymphotoxin alpha): IAGP PMID:19833626
- MMP1 (matrix metallopeptidase 1): IAGP PMID:21154774
- MTHFR (methylenetetrahydrofolate reductase): EXP from CTD PMID:16275406; IAGP PMID:20798492 | susceptibility, IAGP PMID:15775757
- MTR (5-methyltetrahydrofolate-homocysteine methyltransferase): susceptibility, IAGP PMID:16778415
- NOS3 (nitric oxide synthase 3): IAGP PMID:23560644
- SERPINE1 (serpin family E member 1): susceptibility, IAGP PMID:22672326
- TNF (tumor necrosis factor): IEP PMID:11189185

Shown not to apply (1):
- MTHFR : no association, IAGP PMID:16572609

Disease: Sudden Hearing Loss
Sensorineural hearing loss which develops suddenly over a period of hours or a few days. It varies in severity from mild to total deafness. Sudden deafness can be due to head trauma, vascular diseases, infections, or can appear without obvious cause or warning.
Identifier: DOID:9003817
Synonyms: SSHL; SSNHL; Sudden Deafness; sudden sensorineural hearing loss
Parent terms: is a sensorineural hearing loss
